# PMC4264052-mmc4.xlsx-UP Regulated In Passage10 cells-Unnamed 1

Organism: Homo sapiens
Source: Enrichr library Rummagene signatures
Set type: gene sets mined from supplementary tables of open-access papers
Resource: https://rummagene.com/

Labelled up (13):
- LGALS7B (galectin 7B)
- CCND2 (cyclin D2)
- PORCN (porcupine O-acyltransferase)
- GPR87 (G protein-coupled receptor 87)
- SNCG (synuclein gamma)
- VSNL1 (visinin like 1)
- CAV1 (caveolin 1)
- KRT5 (keratin 5)
- CCDC3 (coiled-coil domain containing 3)
- NTRK2 (neurotrophic receptor tyrosine kinase 2)
- LGALS7 (galectin 7)
- DST (dystonin)
- SNAI2 (snail family transcriptional repressor 2)

Study: PMC4264052
